GRK7
Homo sapiens, Harmonizome dataset Kinase Library Serine Threonine Kinome Atlas

G protein-coupled receptor kinase 7. This gene encodes a member of the guanine nucleotide-binding protein (G protein)-coupled receptor kinase subfamily of the Ser/Thr protein kinase family. It is specifically expressed in the retina and the encoded protein has been shown to phosphorylate cone opsins and initiate their deactivation. [provided by RefSeq, Jul 2008] (NCBI Entrez Gene Database, 131890)

Set type: kinase
Association: substrate-kinase associations from high-thorughput phosphoproteomics data
Measurement: protein phosphorylation by PSPA

Genes (100):
HIRIP3 LIN37 PPP1R1B AREL1 PRMT6 RBPJ PALM2AKAP2 MLXIP INPPL1 NPM1 NPM3 HP1BP3 MFAP1 SPECC1L TCEAL2 TCEAL4 VCP EIF1AD CHD8 UBE2O ZNF697 NES TJP1 STK4 ARID3A
FNBP1 NGRN WBP11 LTV1 SHPRH BLM CWF19L2 BZW1 BZW2 PHF14 BCCIP GCFC2 RANBP2 CCDC97 BAZ1B RPL22L1 NUCLEOLIN E2F8 NPHP1 CLGN SMARCA4 POLR2M ANKHD1 SCYL1 NOM1
KDM1A ZEB1 TYSND1 NASP WWC2 RPS6KB2 SLC6A15 WDR43 PBK GCOM1 MAPKBP1 INF2 ZNF592 UBE2R2 PCNP G3BP1 CDC34 MGA ACACB MPHOSPH10 PAM SLC4A2 UVSSA KDM2A TP53BP1
SYNE2 ERCC6L DIDO1 SETD1B PPIP5K2 NOLC1 MDN1 TPR HRC EEF1AKMT3 ANK2 ZC3H8 TMX1 TMX4 MYBBP1A PRDM4 ERICH4 RFX3 ADNP CCDC88B DEK PRPF3 ARHGEF2 USP39 RBM33
